Disease: renal carcinoma
Species: Caenorhabditis elegans
Database: Alliance of Genome Resources disease annotations
Description: A kidney cancer that derives from the lining of the proximal convoluted tubule (the very small tubes in the kidney that filter the blood and remove waste products).
Identifier: DOID:4451
Synonyms: carcinoma of kidney; kidney carcinoma
Parent terms: is a kidney cancer; is a carcinoma
Child terms with annotated genes: renal cell carcinoma (141)
Evidence codes: IEA electronic annotation

Associated genes (3):
- jun-1 (BZIP domain-containing protein;Transcription factor jun-1): marker via orthology, IEA based on Jun (Rno), Junb (Rno), Jund (Rno)
- cdk-9 (putative cyclin-dependent kinase 9): implicated via orthology, IEA based on SGV1 (Sce)
- F30F8.9 (Letm1 RBD domain-containing protein): marker via orthology, IEA based on LETMD1 (Hsa)

Further genes annotated to more specific terms (140):
aap-1 aha-1 air-2 akt-1 akt-2 anmt-1 anmt-3 apr-1 arrd-6 asb-1 asb-2 atp-3 bir-1 bir-2 C24A3.4 C36B7.2 cah-5 cav-1 cav-2 cbp-1 cdc-14 cdk-4 ced-3 ced-9 cki-1
cki-2 cnp-2 cri-2 cyb-1 cyb-2.1 cyb-2.2 cyd-1 cye-1 daf-18 daf-2 dbl-1 ddr-2 egl-15 egl-2 egl-9 elt-1 exc-14 F11E6.8 F49B2.6 F56A4.3 F56A4.4 F59F5.3 flcn-1 gsr-1 gst-1
gst-10 gst-23 gst-25 gst-41 hif-1 hlh-30 hmp-1 hmp-2 iscu-1 jmjd-2 jmjd-3.2 K03B8.6 let-23 let-363 let-60 let-756 let-805 lin-44 manf-1 mek-2 met-1 mlh-1 mpk-1 msh-2 mthf-1
mys-2 ndk-1 nfm-1 nhl-2 nhr-2 nhr-209 ost-1 pak-1 pak-2 pbrm-1 pbs-1 pcn-1 pfas-1 pgp-1 pgp-12 pgp-14 pgp-2 pgp-3 pgp-4 pgp-5 pgp-6 pgp-7 pgp-8 pgp-9 pld-1
ppat-1 prcc-1 pvf-1 pyr-1 rog-1 rsf-1 rsp-1 rsp-2 rsp-3 rsp-4 rsp-6 sfrp-1 skpt-1 sma-2 sma-4 snfc-5 sta-1 swsn-1 T15B7.1 tig-2 timp-1 trt-1 utx-1 vab-19 ver-1
ver-3 ver-4 vhl-1 wht-1 wht-2 wht-4 wht-5 wht-6 wht-8 Y45G12C.3 Y46B2A.3 Y82E9BR.3 ZK892.4 zmp-5 zmp-6
